Organism: Homo sapiens
Source: singleCellBase
Tissue: Kidney

Markers, PMID 29449449 (13):
- ALDH1A2 (aldehyde dehydrogenase 1 family member A2)
- GATA3 (GATA binding protein 3)
- LUM (lumican)
- DCN (decorin)
- TCF21 (transcription factor 21)
- FABP2 (fatty acid binding protein 2)
- MEIS1 (Meis homeobox 1)
- SULTEI1
- POSTN (periostin)
- CUL5 (cullin 5)
- TAGLN (transgelin)
- SFRP2 (secreted frizzled related protein 2)
- REN MGP

Markers, PMID 30789893 (7):
- SERPINE2 (serpin family E member 2)
- DCN (decorin)
- COL3A1 (collagen type III alpha 1 chain)
- DES (desmin)
- FGF7 (fibroblast growth factor 7)
- COL1A1 (collagen type I alpha 1 chain)
- LEF1 (lymphoid enhancer binding factor 1)

Markers, PMID 31265809 (3):
ANGPT1, OLFML3, SULT1E1

Markers, PMID 31265809 (3):
MEIS2, COL8A1, PBX1

Markers, PMID 31265809 (3):
GUCY1A1, ZEB2, TGFBI

Markers, PMID 31303547 (7):
- COL1A1 (collagen type I alpha 1 chain)
- H4C3 (H4 clustered histone 3)
- HMGB2 (high mobility group box 2)
- PDGFRA (platelet derived growth factor receptor alpha)
- COL3A1 (collagen type III alpha 1 chain)
- COL1A2 (collagen type I alpha 2 chain)
- MEIS1 (Meis homeobox 1)

Cell type: Interstitial cells, Kidney
Subtypes: Interstitial cells of Cajal
Papers: Conserved and Divergent Features of Mesenchymal Progenitor Cell Types within the Cortical Nephrogenic Niche of the Human and Mouse Kidney | Single-cell transcriptomics reveals gene expression dynamics of Human fetal kidney development | In Vivo Developmental Trajectories of Human Podocyte Inform In Vitro Differentiation of Pluripotent Stem Cell-Derived Podocytes | Generation of Human PSC-Derived Kidney Organoids with Patterned Nephron Segments and a De Novo Vascular Network
